# transient neonatal diabetes mellitus 3

Organism: Drosophila melanogaster
Source: Alliance of Genome Resources disease annotations
Evidence codes: IEA electronic annotation

A transient neonatal diabetes mellitus that has material basis in heterozygous mutation in the KCNJ11 gene on chromosome 11p15.

Associated genes (1):
- Irk1 (Inwardly rectifying potassium channel 1): implicated via orthology, IEA based on KCNJ11 (Hsa)

Identifier: DOID:0061172
Synonyms: TNDM3
Parent terms: is a autosomal dominant disease; is a transient neonatal diabetes mellitus
